Organism: Homo sapiens
Source: Harmonizome dataset DISEASES Text-mining Gene-Disease Association Evidence Scores
Set type: disease
Association: gene-disease associations from automated text-mining of biomedical literature
Measurement: association by text-mining

Genes (251):
EEF2, DPT, HBEGF, TOX, DPH5, PARP1, DPH1, DPH2, IL2, DPH3, CD79A, CD4, ZP3, ART3, FURIN, SRPRA, FOXP3, IL2RA, TF, ZP1, AGRP, CSF2, IL3, CD9, PARP10,
ALB, URM1, LYSMD1, SERGEF, TMX3, ART1, TFRC, PRPF18, PARP15, VPS11, LGALS4, ADPRS, UCP1, ASCL3, IL13, ZP2, SLC35D3, OARD1, CSF2RA, ITGAM, H1-6, ADPRH, ZP4, KRT71, DTX3L,
ZBTB46, PARP16, POMC, TES, P4HB, CD19, PLAU, HES5, EIF4H, EGFR, TNF, FGF6, GTPBP6, PARP14, DHRS2, SIM1, OPN5, ITGAX, LYZ, NPY, GNAT2, GNRH1, CSN1S1, HEXB, NSUN5,
PRRC2A, CRYAA, IGHV3-30, IGF2, CCDC85B, RRM1, BDP1, IL4, CSRP1, ZNF185, GNAI1, PMCH, CD22, TNKS2, PITPNB, ANTXR1, MPI, MXD3, SHB, CD5, TSPO, ARSB, LPO, GLB1, GZMA,
M6PR, FEV, ST8SIA2, EPS15, SUMF2, PEF1, DEFA4, GPANK1, ACAT1, BCL2L1, PVR, DHFR, HSPA6, CD86, B3GALT4, PCSK6, NGF, FOXD2, CALM3, CALM2, IL6, PARP9, ISYNA1, CALM1, INS,
HCRT, MAZ, BTN2A1, CALCOCO2, EEF1A1, IGHV3-9, BATF3, RPS10, HEXA, FCGBP, PRAMEF9, ELP2, INA, FGF12, SLC16A8, EEA1, MACROD2, SETD7, LEP, MPIG6B, CD40, FCGRT, SFTPC, DNAJC15, ST3GAL5,
PLAUR, CNR1, HDX, PAX7, ADGRE1, CLEC4C, MACROD1, SETDB1, ELF4, RNASET2, GNAI3, DEFA3, TNFRSF13C, SLC7A4, TAT, DEGS1, METAP1, IL7, ERBB4, CASP3, DTX1, ADCY2, DNAH8, ALLC, PRAMEF12,
CD80, TSKU, CNTF, KLB, BBS9, CSNK2B, IL10, USE1, IL1B, HADH, ARSI, BORA, POU4F3, PDYN, ACTB, HLA-B, LDLR, KCNJ2, CEP104, LMX1B, AK2, ENSA, NPHS2, SEMA5A, TNFRSF21,
XCR1, IL2RG, ALAD, GCG, PPP2CA, DR1, CNTN4, ACTG1, THY1, SRC, PNP, GRIN1, CSK, CASP6, PEX6, TNFSF13B, ADCY4, PNN, PPY, ATF5, BBS10, PAM, TNFRSF14, ASCL2, POU4F2,
HAMP, ADCY7, BAG6, PAX3, CD53, CAV1, SLC4A1, FBXO42, ERBB2, TAC1, GUSB, ALPP, MRC1, RAD51, ALPG, ALPL, ACP2, UTS2, FGFR4, ATP6V0A1, CCKBR, CCDC27, IL13RA2, MB, GAST,
UCN3

Gene set: diphtheria
A primary bacterial infectious disease that is characterized by sore throat, low fever, and an adherent membrane (a pseudomembrane) on the tonsils, pharynx, and/or nasal cavity. A milder form of diphtheria can be restricted to the skin. It is caused by Corynebacterium diphtheriae, an aerobic Gram-positive bacterium. Diphtheria toxin spreads through the bloodstream and can lead to potentially life-threatening complications that affect other organs of the body, such as the heart and kidneys. (Experimental Factor Ontology, EFO_0005549)
